Organism: Homo sapiens
Source: Enrichr library huMAP
Set type: proteins that physically interact with the named protein or belong to its complex
Resource: http://proteincomplexes.org/

Genes (102):
- BOP1 (BOP1 ribosomal biogenesis factor)
- BRIX1 (biogenesis of ribosomes BRX1)
- CCDC137 (coiled-coil domain containing 137)
- CCDC86 (coiled-coil domain containing 86)
- CEBPZ (CCAAT enhancer binding protein zeta)
- CHLSN (cholesin)
- DDX18 (DEAD-box helicase 18)
- DDX21 (DExD-box helicase 21)
- DDX24 (DEAD-box helicase 24)
- DDX27 (DEAD-box helicase 27)
- DDX31 (DEAD-box helicase 31)
- DDX50 (DExD-box helicase 50)
- DDX54 (DEAD-box helicase 54)
- DDX56 (DEAD-box helicase 56)
- DHX30 (DExH-box helicase 30)
- DHX57 (DExH-box helicase 57)
- DKC1 (dyskerin pseudouridine synthase 1)
- EBNA1BP2 (EBNA1 binding protein 2)
- FTSJ3 (FtsJ RNA 2'-O-methyltransferase 3)
- FYTTD1 (forty-two-three domain containing 1)
- GAR1 (GAR1 ribonucleoprotein)
- GLYR1 (glyoxylate reductase 1 homolog)
- GNL2 (G protein nucleolar 2)
- GNL3 (G protein nucleolar 3)
- GTPBP4 (GTP binding protein 4)
- GZF1 (GDNF inducible zinc finger protein 1)
- HERC5 (HECT and RLD domain containing E3 ubiquitin protein ligase 5)
- HP1BP3 (heterochromatin protein 1 binding protein 3)
- IGF2BP3 (insulin like growth factor 2 mRNA binding protein 3)
- IMP3 (IMP U3 small nucleolar ribonucleoprotein 3)
- IMP4 (IMP U3 small nucleolar ribonucleoprotein 4)
- KNOP1 (lysine rich nucleolar protein 1)
- KRI1 (KRI1 homolog)
- KRR1 (KRR1 small subunit processome component)
- LARP1 (La ribonucleoprotein 1, translational regulator)
- LARP7 (La ribonucleoprotein 7, transcriptional regulator)
- LIN28B (lin-28 RNA binding posttranscriptional regulator B)
- LLPH (LLP homolog, long-term synaptic facilitation factor)
- LYAR (Ly1 antibody reactive)
- MOV10 (Mov10 RNA helicase)
- MPHOSPH10 (M-phase phosphoprotein 10)
- MRPS22 (mitochondrial ribosomal protein S22)
- MRPS26 (mitochondrial ribosomal protein S26)
- MRTO4 (MRT4 homolog, ribosome maturation factor)
- MYBBP1A (MYB binding protein 1a)
- MYEF2 (myelin expression factor 2)
- NIFK (nucleolar protein interacting with the FHA domain of MKI67)
- NIP7 (nucleolar pre-rRNA processing protein NIP7)
- NKRF (NFKB repressing factor)
- NOC2L (NOC2 like nucleolar associated transcriptional repressor)
- NOC3L (NOC3 like DNA replication regulator)
- NOC4L (nucleolar complex associated 4 homolog)
- NOL12 (nucleolar protein 12)
- NOP16 (NOP16 nucleolar protein)
- NOP53 (NOP53 ribosome biogenesis factor)
- NOP56 (NOP56 ribonucleoprotein)
- NSA2 (NSA2 ribosome biogenesis factor)
- NSD2 (nuclear receptor binding SET domain protein 2)
- NVL (nuclear VCP like)
- PABPC4 (poly(A) binding protein cytoplasmic 4)
- PES1 (pescadillo ribosomal biogenesis factor 1)
- POP1 (POP1 ribonuclease P/MRP subunit)
- PPAN (peter pan homolog)
- PURA (purine rich element binding protein A)
- RBM28 (RNA binding motif protein 28)
- RBM34 (RNA binding motif protein 34)
- REXO4 (RNA exonuclease 4)
- RPF2 (ribosome production factor 2 homolog)
- RPL15 (ribosomal protein L15)
- RPL17 (ribosomal protein L17)
- RPL26 (ribosomal protein L26)
- RPL26L1 (ribosomal protein L26 like 1)
- RPL36A (ribosomal protein L36a)
- RPL7L1 (ribosomal protein L7 like 1)
- RPS24 (ribosomal protein S24)
- RRP12 (ribosomal RNA processing 12 homolog)
- RRP15 (ribosomal RNA processing 15 homolog)
- RRP1B (ribosomal RNA processing 1B)
- RRP8 (ribosomal RNA processing 8)
- RRP9 (ribosomal RNA processing 9, U3 small nucleolar RNA binding protein)
- RRS1 (regulator of ribosome synthesis 1)
- RSL1D1 (ribosomal L1 domain containing 1)
- RSL24D1 (ribosomal L24 domain containing 1)
- SDAD1 (SDA1 domain containing 1)
- SRP68 (signal recognition particle 68)
- SRP72 (signal recognition particle 72)
- SRRM1 (serine and arginine repetitive matrix 1)
- STAU1 (staufen double-stranded RNA binding protein 1)
- STAU2 (staufen double-stranded RNA binding protein 2)
- SURF6 (surfeit 6)
- TENT4B (terminal nucleotidyltransferase 4B)
- TTF1 (transcription termination factor 1)
- UPF1 (UPF1 RNA helicase and ATPase)
- WDR36 (WD repeat domain 36)
- XRN2 (5'-3' exoribonuclease 2)
- YTHDC2 (YTH N6-methyladenosine RNA binding protein C2)
- ZBTB11 (zinc finger and BTB domain containing 11)
- ZC3H8 (zinc finger CCCH-type containing 8)
- ZC3HAV1 (zinc finger CCCH-type containing, antiviral 1)
- ZNF22 (zinc finger protein 22)
- ZNF512 (zinc finger protein 512)
- ZNF771 (zinc finger protein 771)

Set: NOP2
